Gene set: SRSF1
Species: Homo sapiens
Database: Harmonizome dataset Pathway Commons Protein-Protein Interactions
Description: serine/arginine-rich splicing factor 1. This gene encodes a member of the arginine/serine-rich splicing factor protein family. The encoded protein can either activate or repress splicing, depending on its phosphorylation state and its interaction partners. Multiple transcript variants have been found for this gene. There is a pseudogene of this gene on chromosome 13. [provided by RefSeq, Jun 2014] (NCBI Entrez Gene Database, 6426)
Link: http://www.ncbi.nlm.nih.gov/gene/6426
Set type: interacting protein
Association: protein-protein associations from low-throughput or high-throughput protein-protein interaction data
Measurement: association by data aggregation

Genes (2127):
A1CF, AAAS, AAK1, AAMP, AARS1, ABCE1, ABCF1, ABCF3, ABT1, ACACA, ACADM, ACAT1, ACIN1, ACLY, ACO2, ACOT13, ACOT9, ACOX1, ACP1, ACSM3, ACTA2, ACTB, ACTBL2, ACTC1, ACTL6A,
ACTN1, ACTN4, ACTR1A, ACTR2, ACTR3, ADAMTSL4, ADAR, ADCY5, ADD3, ADNP, AFDN, AFG2A, AFG2B, AGBL1, AGL, AGO1, AGO2, AGO3, AHCY, AHCYL1, AHNAK, AHSA1, AIFM1, AIMP1, AIMP2,
AIRE, AK2, AKAP1, AKAP17A, AKAP8, AKAP8L, AKR1C1, AKR7A2, ALB, ALDH18A1, ALDH1B1, ALDH2, ALDH3A2, ALDH9A1, ALDOA, ALDOC, ALKBH7, ALYREF, AMPD1, ANAPC1, ANAPC2, ANAPC7, ANK2, ANKFY1, ANKHD1,
ANKRD17, ANKRD30B, ANLN, ANP32B, ANXA1, ANXA11, ANXA2, ANXA4, ANXA5, ANXA7, AP1B1, AP2A1, AP2A2, AP2B1, AP2M1, AP2S1, AP3B1, APBB1IP, APEX1, API5, APOBEC3B, APOBEC3C, APOE, APP, APRT,
AQR, ARAP1, ARCN1, ARF1, ARF3, ARF4, ARF5, ARF6, ARFGEF2, ARFIP1, ARG1, ARGLU1, ARHGEF1, ARHGEF2, ARID1A, ARL2, ARPC3, ARPC4, ARRB1, ARSB, ASCC3, ASF1A, ASF1B, ASPH, ASS1,
ATAD3A, ATG16L1, ATG3, ATG4A, ATG4B, ATG7, ATIC, ATM, ATP1A1, ATP1A2, ATP5F1A, ATP5F1B, ATP5F1C, ATP5F1D, ATP5ME, ATP5MG, ATP5PB, ATP5PD, ATP5PO, ATP6V1B2, ATP6V1G2, ATP9A, ATR, ATRX, ATXN2L,
AURKA, AURKB, AZGP1, BABAM1, BAG2, BAG4, BAG6, BARD1, BAZ1A, BCAS2, BCKDHA, BCL10, BCL2L2-PABPN1, BCL7C, BCLAF1, BEND5, BID, BLM, BLVRB, BMP2K, BMS1, BOLA2, BPIFC, BRCA1, BRD2,
BRD4, BRD7, BRD8, BRI3BP, BRIX1, BROX, BTAF1, BUB1, BUB1B, BUB3, BUD13, BUD23, BUD31, BYSL, BZW1, BZW2, C11orf68, C18orf32, C19orf53, C1QBP, C8orf33, CACNA1A, CACYBP, CAD, CALML5,
CALR, CAMK2G, CAMSAP3, CAND1, CANX, CAP1, CAPG, CAPN1, CAPNS1, CAPRIN1, CAPZA1, CAPZB, CARD10, CARM1, CASC3, CAT, CAVIN1, CAVIN3, CBL, CBR3, CBS, CBX3, CCAR1, CCDC124, CCDC137,
CCDC59, CCDC86, CCDC9, CCNB1, CCNT1, CCT2, CCT3, CCT4, CCT5, CCT6A, CCT7, CCT8, CD2AP, CD8A, CDC16, CDC20, CDC23, CDC27, CDC40, CDC42, CDC5L, CDC73, CDK1, CDK12, CDK2AP1,
CDK3, CDK4, CDK6, CDK9, CDKN2AIP, CDSN, CELF1, CELF2, CENPV, CFAP410, CFL1, CHCHD1, CHCHD3, CHD1L, CHD3, CHD4, CHD6, CHD7, CHD8, CHEK1, CHERP, CHLSN, CHMP2A, CHMP4B, CHTF18,
CHTOP, CIRBP, CIRSR, CIZ1, CKAP4, CKAP5, CKB, CLASP1, CLIC1, CLIC2, CLIC5, CLINT1, CLK1, CLNS1A, CLP1, CLPB, CLPX, CLTA, CLTB, CLTC, CLTCL1, CMAS, CNBP, CNN2, CNN3,
CNOT1, CNOT10, CNOT12, CNOT3, CNP, COA6, COASY, COL17A1, COLGALT1, COMT, COPA, COPB1, COPB2, COPE, COPG1, COPG2, COPS3, COPS5, COPS6, CORO1B, CORO1C, COXFA4, CPAP, CPNE1, CPNE3,
CPSF1, CPSF2, CPSF3, CPSF4, CPSF6, CPSF7, CPT1A, CRKL, CRNKL1, CRYBG1, CSDE1, CSE1L, CSK, CSNK1A1, CSNK2A1, CSNK2A2, CSNK2B, CSTA, CSTB, CSTF1, CSTF2, CSTF3, CTNNA1, CTNND1, CTPS1,
CTSA, CTSD, CTSH, CTTN, CUL1, CUL2, CUL3, CUL4B, CUL9, CWC15, CWC22, CWF19L1, CYCS, CYP2C8, CYP4Z2P, DAB2, DAP3, DARS1, DAZAP1, DBN1, DBR1, DCD, DCTN1, DCTN2, DDB1,
DDOST, DDRGK1, DDX1, DDX17, DDX18, DDX19A, DDX19B, DDX20, DDX21, DDX23, DDX24, DDX27, DDX28, DDX39A, DDX39B, DDX3X, DDX3Y, DDX41, DDX42, DDX46, DDX47, DDX5, DDX50, DDX54, DDX55,
DDX56, DDX6, DECR1, DEK, DENND3, DEPDC7, DGAT2L7P, DHRS2, DHX15, DHX16, DHX30, DHX36, DHX38, DHX57, DHX8, DHX9, DIAPH1, DIAPH3, DIDO1, DIMT1, DIS3, DKC1, DLAT, DLD, DLST,
DMAP1, DNAAF4, DNAH1, DNAH2, DNAJA1, DNAJA2, DNAJB1, DNAJB11, DNAJB5, DNAJB6, DNAJC10, DNAJC13, DNAJC7, DNAJC8, DNAJC9, DNM1L, DNM2, DNMT1, DOCK1, DOCK2, DOCK5, DOCK7, DOCK8, DOK1, DOK7,
DPF2, DPY30, DRG1, DSC2, DSG1, DSG4, DSP, DTYMK, DUS3L, DUT, DYNC1H1, DYNC1LI1, DYNC1LI2, DYRK1A, E2F1, EBNA1BP2, ECH1, ECPAS, ECT2, EDC4, EED, EEF1A1, EEF1A2, EEF1B2, EEF1D,
EEF1E1, EEF1G, EEF2, EEFSEC, EFTUD2, EHD1, EHD4, EHHADH, EHMT1, EIF2AK2, EIF2B4, EIF2D, EIF2S1, EIF2S2, EIF2S3, EIF3A, EIF3B, EIF3C, EIF3D, EIF3E, EIF3F, EIF3G, EIF3H, EIF3I, EIF3K,
EIF3L, EIF3M, EIF4A1, EIF4A2, EIF4A3, EIF4B, EIF4E, EIF4G1, EIF4G2, EIF4G3, EIF4H, EIF5, EIF5A, EIF5A2, EIF5B, EIF6, ELAVL1, ELF2, ELP1, EMD, EMG1, EML4, ENAH, ENO1, ENO2,
EP400, EPB41, EPB41L3, EPB41L5, EPDR1, EPN1, EPPK1, EPRS1, EPS15, EPS15L1, EPS8L2, ERAL1, ERCC1, ERCC6L, ERH, ERI1, ERLIN1, ERLIN2, ESD, ESF1, ESR1, ESRP2, ESYT1, ESYT2, ETF1,
ETV6, EWSR1, EXOC1, EXOC2, EXOC3, EXOC4, EXOC5, EXOC7, EXOSC1, EXOSC10, EXOSC2, EXOSC3, EXOSC4, EXOSC5, EXOSC6, EXOSC9, EZH2, EZR, F7, F8, FAF1, FAM120A, FAM91A1, FANCD2, FANCI,
FAR1, FARP1, FARSB, FASN, FASTKD2, FAU, FBL, FBXO6, FCF1, FDFT1, FEN1, FERMT1, FERMT3, FGFBP1, FHOD1, FIP1L1, FKBP4, FLCN, FLG, FLG2, FLNA, FLNB, FLNC, FLOT1, FLOT2,
FMR1, FN1, FNIP1, FOXK1, FOXK2, FSCN1, FTO, FTSJ3, FUBP1, FUBP3, FUS, FXR1, FYCO1, FYTTD1, G3BP1, G3BP2, G6PD, GABARAP, GABARAPL1, GABARAPL2, GALE, GALK1, GANAB, GAPDH, GAR1,
GARS1, GART, GATAD2A, GATAD2B, GCN1, GDI2, GEMIN2, GEMIN4, GEMIN5, GEMIN6, GFAP, GGH, GLA, GLO1, GLRX3, GLUD1, GLYR1, GM2A, GMDS, GMPPA, GMPS, GNA14, GNAI2, GNAI3, GNAS,
GNB1, GNB1L, GNB2, GNB3, GNB4, GNL2, GNL3, GOLGA2, GOLGA7, GOLGB1, GOT2, GP1BB, GPC4, GPC6, GPI, GPKOW, GPS2, GRB2, GRB7, GRK5, GRPEL1, GRSF1, GRWD1, GSDME, GSN,
GSPT1, GSTK1, GSTO1, GSTP1, GTF2B, GTF2E1, GTF2I, GTF3C1, GTF3C2, GTF3C3, GTF3C4, GTF3C5, GTPBP1, GTPBP10, GTPBP4, GUCY2F, GUF1, GULP1, GYG1, GYS1, H1-0, H1-1, H1-10, H1-2, H1-3,
H1-4, H1-5, H2AC1, H2AC4, H2AC6, H2AC7, H2AX, H2AZ2, H2BC1, H2BC11, H2BC12, H2BC12L, H2BC13, H2BC17, H2BC21, H2BC5, H2BC7, H3-3A, H3-4, H3C2, H4C6, HABP4, HACD3, HACL2, HADHA,
HADHB, HARS1, HARS2, HAT1, HAUS7, HAX1, HBA2, HBE1, HBG1, HBG2, HBS1L, HBZ, HDAC1, HDAC2, HDAC5, HDGF, HDLBP, HEATR1, HELLS, HERC2, HEXIM1, HEXIM2, HIC2, HIP1, HIP1R,
HIPK3, HIRA, HK2, HKDC1, HLA-B, HLTF, HMGA1, HMGB1, HMGB2, HMGB3, HNF4A, HNRNPA0, HNRNPA1, HNRNPA1L2, HNRNPA2B1, HNRNPA3, HNRNPAB, HNRNPC, HNRNPCL1, HNRNPD, HNRNPDL, HNRNPF, HNRNPH1, HNRNPH2, HNRNPH3,
HNRNPK, HNRNPL, HNRNPLL, HNRNPM, HNRNPR, HNRNPU, HNRNPUL1, HNRNPUL2, HP1BP3, HPRT1, HPSE, HS2ST1, HSD17B10, HSD17B4, HSDL2, HSP90AA1, HSP90AA2P, HSP90AB1, HSP90AB2P, HSP90B1, HSPA12A, HSPA1B, HSPA1L, HSPA4, HSPA4L,
HSPA5, HSPA6, HSPA7, HSPA8, HSPA9, HSPB1, HSPD1, HSPE1, HSPG2, HSPH1, HTATSF1, HUWE1, HYOU1, IARS1, IDI1, IFI16, IGBP1, IGF2BP1, IGF2BP2, IGF2BP3, IGF2R, IGHG1, IGHG2, IGHM, IGKV1-5,
IK, ILF2, ILF3, ILK, IMMT, IMP3, IMPDH2, INPPL1, INTS1, INTS10, INTS12, INTS13, INTS14, INTS15, INTS3, INTS6, INTS8, IPO4, IPO5, IPO7, IPO9, IQCB1, IQCH, IQGAP1, IQGAP2,
IQSEC1, IRGQ, IRS4, ISG20L2, IST1, ITGA4, ITGA5, ITGAV, ITGB1, ITPK1, ITSN2, JUP, KANK2, KANSL1, KARS1, KBTBD6, KCNAB1, KCNAB2, KCNH2, KCTD12, KDM1A, KEAP1, KHDRBS1, KHSRP, KIDINS220,
KIF11, KIF21A, KIF27, KIF2A, KIF2C, KIF4A, KIFBP, KIFC1, KIN, KLHL12, KMT2D, KNL1, KPNA1, KPNA2, KPNB1, KRR1, KRT1, KRT10, KRT13, KRT14, KRT16, KRT17, KRT18, KRT19, KRT2,
KRT24, KRT27, KRT3, KRT31, KRT33B, KRT35, KRT4, KRT5, KRT6A, KRT6B, KRT6C, KRT71, KRT75, KRT76, KRT77, KRT78, KRT8, KRT80, KRT82, KRT85, KRT9, KTI12, KYAT3, LACTB, LAD1,
LANCL1, LARP1, LARP1B, LARP4, LARP4B, LARS1, LAS1L, LASP1, LCP1, LDHA, LDHB, LDLRAP1, LENG9, LETM2, LGALS1, LGALS3BP, LGALS7B, LGMN, LIG3, LIMS1, LIN28A, LIN28B, LIN7A, LLGL1, LLGL2,
LLPH, LMNA, LMNB1, LMO7, LNX1, LONP1, LRBA, LRPPRC, LRRC1, LRRC15, LRRC40, LRRC47, LRRC59, LRWD1, LSM1, LSM12, LSM14A, LSM14B, LSM2, LSM3, LSM6, LSM7, LTV1, LUC7L, LUC7L2,
LUC7L3, LUZP2, LYAR, LYPLA1, LYPLA2, MACF1, MACROD1, MACROH2A1, MAD1L1, MAGED1, MAGED2, MAGEE2, MAGOH, MAGOHB, MAP1A, MAP1B, MAP1LC3A, MAP1LC3B, MAP1S, MAP2K2, MAP2K3, MAP2K4, MAP2K7, MAP4, MAP4K4,
MAP7, MAP7D1, MAPK1, MAPKAPK2, MAPRE1, MARCKS, MARK2, MARK3, MARS1, MAT2A, MATR3, MBD3, MBNL1, MCCC2, MCM2, MCM3, MCM4, MCM5, MCM6, MCM7, MDC1, MDH2, MDM2, MDN1, ME2,
MED1, MED12, MED12L, MED16, MED4, MELK, MEMO1, METTL1, METTL13, METTL16, MFAP2, MGME1, MICU1, MIDEAS, MIF, MKI67, MLF2, MLH1, MLKL, MMP2, MOGS, MORF4L1, MORF4L2, MOV10, MPG,
MPHOSPH10, MPO, MPP1, MPP2, MRE11, MRM1, MRPL11, MRPL12, MRPL13, MRPL16, MRPL19, MRPL22, MRPL43, MRPL48, MRPL9, MRPS11, MRPS12, MRPS14, MRPS16, MRPS18B, MRPS18C, MRPS2, MRPS22, MRPS23, MRPS27,
MRPS28, MRPS31, MRPS34, MRPS35, MRPS6, MRPS7, MRPS9, MRTO4, MSH2, MSH3, MSH6, MSI2, MSN, MTA2, MTA3, MTAP, MTDH, MTFMT, MTHFD1, MTHFD1L, MTPN, MTREX, MVP, MYBBP1A, MYCBP2,
MYH10, MYH14, MYH9, MYL12B, MYL4, MYL6, MYL6B, MYO15B, MYO18A, MYO1B, MYO1C, MYO6, NAA15, NAA38, NACA, NACA4P, NACC1, NAP1L1, NAP1L4, NAPA, NAPG, NARS1, NARS2, NASP, NAT10,
NAT8B, NBN, NBR1, NCAPD2, NCAPD3, NCAPG, NCAPH, NCBP1, NCCRP1, NCOA5, NCOA7, NCOR1, NCOR2, NCSTN, NDC80, NDUFA2, NDUFA5, NDUFA9, NDUFS1, NDUFS3, NDUFV2, NECAP2, NEDD4, NEK1, NEK9,
NELFA, NELFB, NELFCD, NELFE, NF1, NFIC, NFKB1, NFKB2, NFYA, NFYB, NFYC, NHP2, NIBAN2, NIF3L1, NIP7, NIPBL, NIPSNAP1, NIPSNAP2, NKRF, NME1, NME2, NMT1, NOA1, NOB1, NOC3L,
NOC4L, NOLC1, NOM1, NONO, NOP10, NOP14, NOP16, NOP2, NOP53, NOP56, NOP58, NOP9, NPM1, NQO1, NR2C2, NR2F2, NR2F6, NRF1, NRG1, NSF, NSMAF, NSRP1, NSUN2, NSUN4, NSUN5,
NTPCR, NUCLEOLIN, NUDC, NUDT1, NUDT16L1, NUDT21, NUF2, NUMA1, NUP107, NUP133, NUP153, NUP155, NUP160, NUP188, NUP205, NUP210, NUP214, NUP35, NUP37, NUP42, NUP43, NUP50, NUP54, NUP58, NUP62,
NUP85, NUP88, NUP93, NUP98, NUSAP1, NXF1, OAT, OLA1, ORC2, ORC3, OXSR1, P4HA2, P4HB, PA2G4, PABPC1, PABPC4, PABPN1, PACS1, PAFAH1B2, PAFAH1B3, PAICS, PAIP2, PAK1, PAK4, PAN2,
PARN, PARP1, PARP4, PARVA, PARVB, PATL1, PAXIP1, PBRM1, PBXIP1, PCBD1, PCBP1, PCBP2, PCCA, PCCB, PCF11, PCM1, PCMT1, PCNA, PCNT, PDAP1, PDCD10, PDCD11, PDCD5, PDCD6, PDCD6IP,
PDHA1, PDHB, PDIA3, PDIA4, PDIA6, PDLIM5, PDLIM7, PDXK, PEBP1, PECR, PEF1, PEG10, PEG3, PELO, PELP1, PES1, PFDN2, PFKL, PFKM, PFKP, PFN1, PFN2, PGAM2, PGAM5, PGD,
PGK1, PHB1, PHB2, PHF3, PHF5A, PHGDH, PI4KA, PIAS1, PICALM, PIK3R2, PIK3R4, PIN1, PIP, PIP4K2A, PKM, PKN2, PKP1, PKP3, PLEC, PLK1, PLOD1, PLOD3, PLRG1, PLS3, PMVK,
PNN, PNO1, PNP, PNPLA6, POF1B, POFUT2, POGZ, POLD1, POLD2, POLD3, POLDIP3, POLE, POLR1A, POLR1C, POLR1G, POLR2A, POLR2B, POLR2C, POLR2D, POLR2E, POLR2H, POLR2I, POLR3A, POLR3C, POLR3D,
POLR3E, POLRMT, POM121, POP1, POP4, POP5, PPA1, PPFIA1, PPIA, PPIB, PPID, PPIE, PPIG, PPIH, PPIL1, PPM1D, PPP1CA, PPP1CB, PPP1CC, PPP1R10, PPP2CA, PPP2R1A, PPP2R1B, PPP2R2B, PPP3CB,
PPT1, PRCC, PRDX1, PRDX2, PRDX3, PRDX4, PRDX6, PRH2, PRKAA1, PRKACA, PRKAG1, PRKAR2A, PRKCB, PRKCI, PRKCZ, PRKDC, PRKN, PRKRA, PRMT1, PRMT5, PRP4K, PRPF19, PRPF3, PRPF31, PRPF38B,
PRPF39, PRPF4, PRPF40A, PRPF6, PRPF8, PRPH, PRPS2, PRRC2A, PRRC2C, PSIP1, PSMA1, PSMA2, PSMA4, PSMA5, PSMA6, PSMA7, PSMB1, PSMB2, PSMB3, PSMB5, PSMB6, PSMC1, PSMC2, PSMC3, PSMC4,
PSMC5, PSMC6, PSMD1, PSMD11, PSMD12, PSMD13, PSMD2, PSMD3, PSMD9, PSME3, PSMG1, PSMG2, PSPC1, PSTPIP2, PTBP1, PTBP2, PTBP3, PTCD3, PTGES3, PTPN11, PTPN23, PTRH2, PUF60, PUM1, PUM2,
PURA, PUS1, PUS7, PUS7L, PWP1, PWP2, PYCR1, PYCR3, PYGL, PYM1, QARS, QKI, QPCT, RAB10, RAB11B, RAB11FIP5, RAB15, RAB1A, RAB33B, RAB35, RAB39A, RAB3GAP2, RAB5C, RAB7A, RAC1,
RAC2, RACGAP1, RACK1, RAD18, RAD21, RAD50, RAE1, RALY, RAMAC, RAN, RANBP1, RANBP2, RANBP6, RANBP9, RANGAP1, RAP1B, RAP2B, RARS1, RARS2, RASAL3, RASSF1, RASSF5, RAVER1, RBBP4, RBBP5,
RBBP6, RBBP7, RBM10, RBM12, RBM12B, RBM14, RBM15, RBM15B, RBM17, RBM19, RBM22, RBM26, RBM27, RBM28, RBM3, RBM34, RBM39, RBM4, RBM42, RBM45, RBM4B, RBM7, RBM8A, RBMX, RBMXL2,
RCBTB1, RCC1, RCC2, RCN1, RCN2, RCOR1, RDX, RECQL, RFC1, RFC2, RFC3, RFC4, RFC5, RFX1, RFX5, RIF1, RING1, RIOK1, RNASEH1, RNF130, RNF17, RNF2, RNF32-DT, RNH1, RNMT,
RNPS1, RO60, ROCK2, RP9, RPA1, RPA2, RPF2, RPL10, RPL10A, RPL10L, RPL11, RPL12, RPL13, RPL13A, RPL14, RPL15, RPL17, RPL18, RPL18A, RPL19, RPL21, RPL22, RPL23, RPL23A, RPL24,
RPL26, RPL26L1, RPL27, RPL27A, RPL28, RPL29, RPL3, RPL30, RPL31, RPL32, RPL34, RPL35, RPL35A, RPL36, RPL36A, RPL36AL, RPL37, RPL37A, RPL38, RPL4, RPL5, RPL6, RPL7, RPL7A, RPL7L1,
RPL8, RPLP0, RPLP1, RPLP2, RPN1, RPN2, RPP30, RPP38, RPS10, RPS11, RPS12, RPS13, RPS14, RPS15, RPS15A, RPS16, RPS17, RPS18, RPS19, RPS19BP1, RPS2, RPS20, RPS21, RPS23, RPS24,
RPS25, RPS26, RPS27, RPS28, RPS29, RPS3, RPS3A, RPS4X, RPS4Y1, RPS5, RPS6, RPS6KA4, RPS6KB2, RPS7, RPS8, RPS9, RPSA, RPTN, RPUSD2, RRP1, RRP12, RRP15, RRP1B, RRS1, RSL1D1,
RSU1, RTCA, RTCB, RTRAF, RUVBL1, RUVBL2, RXRB, S100A10, S100A11, S100A16, S100A7, S100A8, S100A9, SAFB, SAFB2, SAMHD1, SAP18, SAR1A, SAR1B, SARS1, SART1, SART3, SCAF1, SCAF11, SCAF4,
SCAF8, SCAP, SCRIB, SCYL2, SDCBP, SDHA, SDHB, SEC13, SEC16A, SEC22B, SEC23A, SEC23B, SEC24A, SEC24B, SEC24C, SEC31A, SEC31B, SEC61A1, SEC61B, SEH1L, SENP3, SEPTIN2, SEPTIN7, SEPTIN9, SERBP1,
SERPINB13, SERPINB2, SERPINB3, SERPINB4, SERPINH1, SET, SETX, SF1, SF3A1, SF3A2, SF3A3, SF3B1, SF3B2, SF3B3, SF3B4, SF3B5, SFI1, SFN, SFPQ, SGPL1, SHC1, SHMT1, SHMT2, SHOC2, SHROOM3,
SIN3A, SIPA1, SLC16A1, SLC1A3, SLC25A1, SLC25A13, SLC25A3, SLC25A5, SLC25A6, SLC2A1, SLC30A1, SLC30A5, SLC3A2, SLIRP, SLK, SLTM, SLX9, SMAP2, SMARCA2, SMARCA4, SMARCA5, SMARCAD1, SMARCB1, SMARCC1, SMARCC2,
SMARCD1, SMARCE1, SMC1A, SMC2, SMC3, SMC4, SMCHD1, SMN2, SMNDC1, SMU1, SMURF1, SMURF2, SNAP23, SNAPC4, SND1, SNRNP200, SNRNP27, SNRNP40, SNRNP70, SNRPA, SNRPA1, SNRPB, SNRPB2, SNRPC, SNRPD1,
SNRPD2, SNRPD3, SNRPE, SNRPF, SNRPG, SNU13, SNUPN, SNW1, SNX12, SNX2, SNX3, SON, SOX15, SPATS2L, SPEN, SPRTN, SPTAN1, SPTBN1, SQSTM1, SREK1, SRI, SRM, SRP14, SRP19, SRP54,
SRP68, SRP72, SRP9, SRPK1, SRPK2, SRPK3, SRPRA, SRPRB, SRPX, SRRM1, SRRM2, SRRT, SRSF10, SRSF11, SRSF12, SRSF2, SRSF3, SRSF4, SRSF5, SRSF6, SRSF7, SRSF8, SRSF9, SSB, SSBP1,
SSR1, SSR4, SSRP1, SSUH2, ST13, STAB1, STAG1, STAG2, STAT3, STAT5B, STAU1, STBD1, STIP1, STK24, STK3, STK4, STMN1, STOM, STON2, STRAP, STRBP, STX4, STXBP3, SUB1, SUGT1,
SUMO1, SUPT16H, SUPT4H1, SUPT5H, SUPV3L1, SURF4, SUZ12, SYK, SYMPK, SYNCRIP, SYNE1, TADA2A, TAF1, TAF12, TAF15, TAF5L, TAF9, TAGLN2, TANC2, TAOK1, TARDBP, TARS1, TARS2, TBC1D15, TBC1D2B,
TBL1XR1, TBL2, TCERG1, TCOF1, TCP1, TDRD5, TECR, TEFM, TENM3, TEX10, TF, TFAM, TFB2M, TFG, TFPI, TFRC, TGM1, TGM2, TGM3, THAP1, THBS1, THEM6, THOC1, THOC2, THOC6,
THRAP3, THUMPD1, TIA1, TIAL1, TIMM50, TJP1, TJP2, TK1, TKT, TLN1, TLN2, TMC1, TMED10, TMEM109, TMEM160, TMEM214, TMEM43, TMOD3, TMPO, TNFAIP2, TNPO1, TNPO3, TNRC6B, TOE1, TOMM20,
TOMM34, TOP1, TOP2A, TOP2B, TOX4, TP53, TP53BP1, TPI1, TPM3, TPR, TPX2, TRA2A, TRA2B, TRAF2, TRAF3IP2, TRAF5, TRAP1, TRIM21, TRIM25, TRIM28, TRIM29, TRIM41, TRIM45, TRIM55, TRIM56,
TRIP12, TRIP13, TRMT112, TRMT1L, TRMT2A, TRMT6, TRMT61A, TRRAP, TRUB1, TSG101, TSLIG2, TSLIG3A, TSLIG3B, TSLIG3C, TSN, TSR1, TSR2, TTBK2, TTC9C, TTK, TTLL12, TTN, TUBA1B, TUBA1C, TUBA3C,
TUBA3E, TUBA4A, TUBB, TUBB1, TUBB2A, TUBB3, TUBB4B, TUBB6, TUBG1, TUBGCP2, TUBGCP3, TUBGCP4, TUFM, TUT4, TWF1, TXN, TYMS, U2AF1, U2AF2, U2SURP, UBA1, UBA5, UBA52, UBAP2L, UBB,
UBC, UBE2I, UBE2L3, UBE2M, UBE2N, UBE2NL, UBE2Q1, UBE2S, UBL4A, UBL5, UBN1, UBR4, UBR5, UBTF, UCHL5, UCK2, UFL1, UHRF1, UMPS, UNC45A, UNC80, UPF1, UPF2, UPF3B, USO1,
USP10, USP15, USP24, USP39, USP48, USP7, UTP14A, UTP18, UTP3, VAMP8, VAPA, VARS1, VARS2, VASN, VASP, VCAM1, VCL, VCP, VDAC1, VDAC2, VIM, VPS13D, VPS26A, VPS28, VPS33A,
VPS33B, VPS35, VPS36, VPS51, VRK1, VSIG8, VTA1, VTN, WAPL, WBP2, WDFY3, WDR11, WDR18, WDR33, WDR36, WDR45B, WDR48, WDR5, WDR62, WDR77, WIZ, WRNIP1, XAB2, XBP1, XPNPEP3,
XPO1, XPO5, XPO6, XPOT, XRCC1, XRCC5, XRCC6, XRN2, YAE1, YARS1, YBX1, YBX3, YEATS4, YES1, YLPM1, YTHDC1, YTHDC2, YTHDF1, YTHDF2, YTHDF3, YWHAB, YWHAE, YWHAG, YWHAH, YWHAQ,
YWHAZ, YY1, ZBTB1, ZBTB7C, ZC3H11A, ZC3H13, ZC3H14, ZC3H15, ZC3H4, ZC3HAV1, ZC3HAV1L, ZC3HC1, ZCCHC3, ZCCHC8, ZFP91, ZFR, ZNF207, ZNF326, ZNF346, ZNF510, ZNF512B, ZNF638, ZNF787, ZRANB2, ZRSR2,
ZW10, ZYX
